Sim1 (single-minded family bHLH transcription factor 1)
Mus musculus, DoRothEA, low-confidence levels D and E

Confidence scale: A (highest, curated) to E (lowest, predicted from motifs or co-expression)

Confidence E, positive mode of regulation (94):
- 4930447C04Rik (RIKEN cDNA 4930447C04 gene)
- A830018L16Rik (RIKEN cDNA A830018L16 gene)
- Adad1 (adenosine deaminase domain containing 1)
- Adam2 (a disintegrin and metallopeptidase domain 2)
- Adam30 (a disintegrin and metallopeptidase domain 30)
- Adgb (androglobin)
- Adgrg2 (adhesion G protein-coupled receptor G2)
- Agxt2 (alanine-glyoxylate aminotransferase 2)
- Alpk2 (alpha-kinase 2)
- Asb10 (ankyrin repeat and SOCS box-containing 10)
- Atp6v0a4 (ATPase, H+ transporting, lysosomal V0 subunit A4)
- Banf2 (BANF family member 2)
- Barhl2 (BarH like homeobox 2)
- Bpifa1 (BPI fold containing family A, member 1)
- Bpifa3 (BPI fold containing family A, member 3)
- Bpifa5 (BPI fold containing family A, member 5)
- Casr (calcium-sensing receptor)
- Ccer1 (coiled-coil glutamate-rich protein 1)
- Ceacam15 (CEA cell adhesion molecule 15)
- Ceacam9 (CEA cell adhesion molecule 9)
- CK137956 (cDNA sequence CK137956)
- Cldn8 (claudin 8)
- Cpn1 (carboxypeptidase N, polypeptide 1)
- Crh (corticotropin releasing hormone)
- Csn1s1 (casein alpha s1)
- Csn3 (casein kappa)
- Cst9 (cystatin 9)
- Cstdc2 (cystatin domain containing 2)
- Ctxn3 (cortexin 3)
- Cylc1 (cylicin, basic protein of sperm head cytoskeleton 1)
- Ddi1 (DNA-damage inducible 1)
- Defb36 (defensin beta 36)
- Dhrs7c (dehydrogenase/reductase 7C)
- Dlk1 (delta like non-canonical Notch ligand 1)
- Fam25a (family with sequence similarity 25, member A)
- Fezf2 (Fez family zinc finger 2)
- Garin5b (golgi associated RAB2 interactor family member 5B)
- Hoxa11 (homeobox A11)
- Hoxa13 (homeobox A13)
- Hoxb13 (homeobox B13)
- Hoxc10 (homeobox C10)
- Hoxc11 (homeobox C11)
- Hoxc13 (homeobox C13)
- Hoxd13 (homeobox D13)
- Irx5 (Iroquois homeobox 5)
- Klhl40 (kelch-like 40)
- Krt31 (keratin 31)
- Krt33a (keratin 33A)
- Krt33b (keratin 33B)
- Krt35 (keratin 35)
- Krt75 (keratin 75)
- Krtap1-5 (keratin associated protein 1-5)
- Krtap4-7 (keratin associated protein 4-7)
- Krtap5-2 (keratin associated protein 5-2)
- Krtap8-1 (keratin associated protein 8-1)
- Mybpc1 (myosin binding protein C, slow-type)
- Myod1 (myogenic differentiation 1)
- Neb (nebulin)
- Otop2 (otopetrin 2)
- Otop3 (otopetrin 3)
- Otos (otospiralin)
- Padi3 (peptidyl arginine deiminase, type III)
- Pax2 (paired box 2)
- Pdha2 (pyruvate dehydrogenase E1 alpha 2)
- Pglyrp3 (peptidoglycan recognition protein 3)
- Pth (parathyroid hormone)
- Rpl10l (ribosomal protein L10-like)
- Rptn (repetin)
- Saa4 (serum amyloid A 4)
- Semg1 (semenogelin 1)
- Serpina7 (serine (or cysteine) peptidase inhibitor, clade A (alpha-1 antiproteinase, antitrypsin), member 7)
- Serpinb12 (serine (or cysteine) peptidase inhibitor, clade B (ovalbumin), member 12)
- Six6 (sine oculis-related homeobox 6)
- Slc17a6 (solute carrier family 17 (sodium-dependent inorganic phosphate cotransporter), member 6)
- Slc22a6 (solute carrier family 22 (organic anion transporter), member 6)
- Slc25a31 (solute carrier family 25 (mitochondrial carrier; adenine nucleotide translocator), member 31)
- Slitrk1 (SLIT and NTRK-like family, member 1)
- Spaca4 (sperm acrosome associated 4)
- Spata31d1a (spermatogenesis associated 31 subfamily D, member 1A)
- Spata31d1b (spermatogenesis associated 31 subfamily D, member 1B)
- Spata31d1c (spermatogenesis associated 31 subfamily D, member 1C)
- Spata31d1d (spermatogenesis associated 31 subfamily D, member 1D)
- Spmip9 (sperm microtubule inner protein 9)
- Sppl2c (signal peptide peptidase 2C)
- Svs3a (seminal vesicle secretory protein 3A)
- Svs3b (seminal vesicle secretory protein 3B)
- Tex55 (testis expressed 55)
- Tktl2 (transketolase-like 2)
- Tmigd1 (transmembrane and immunoglobulin domain containing 1)
- Tnnc2 (troponin C2, fast)
- Uncx (UNC homeobox)
- Vgll2 (vestigial like family member 2)
- Zic3 (zinc finger protein of the cerebellum 3)
- Zic4 (zinc finger protein of the cerebellum 4)
